Organism: Sus scrofa
Source: Gene Ontology annotations
Aspect: biological process
Evidence codes: IBA biological aspect of ancestor; IEA electronic annotation

Genes annotated directly (5):
- IL2RG (interleukin 2 receptor subunit gamma): involved in, IEA
- IL7 (interleukin 7): involved in, IBA; IEA
- STAT5A (signal transducer and activator of transcription 5A): involved in, IEA
- IL7R (interleukin 7 receptor): involved in, IBA; IEA
- JAK3 (Janus kinase 3): involved in, IEA

GO term: interleukin-7-mediated signaling pathway
The series of molecular signals initiated by interleukin-7 binding to its receptor on the surface of a cell, and ending with the regulation of a downstream cellular process, e.g. transcription.
Identifier: GO:0038111
Synonyms: IL-7-mediated signaling pathway; interleukin-7-mediated signalling pathway
Parent terms: is a cytokine-mediated signaling pathway; part of cellular response to interleukin-7
